KP3
Homo sapiens, Harmonizome dataset CCLE Cell Line Gene CNV Profiles

Human pancreatic cancer cell line, obtained from liver metastases of pancreatic tumors. (BRENDA Tissue and Enzyme Source Ontology, BTO_0003551)

Set type: cell line
Association: gene-cell line associations by copy number variation of gene across cell lines
Measurement: copy number variation by microarray

High copy number (1485):
SMG1P7, CDK7, LOC220729, GGT3P, MIR1972-2, MIR1972-1, PDXDC2P-NPIPB14P, FAM66C, CES1, CDYL2, NCKAP5, TRIO, IQSEC3, CAVIN3, NCAPG, DCAF16, MED28, LRRC42, FAM184B, MIR4798, FLJ36777, GRPEL1, TADA2B, LOC100129931, CFAP184,
MIR4454, TBC1D14, MIR548I2, HTRA3, AFAP1-AS1, LCORL, AFAP1, PSAPL1, SH3TC1, MIR378D1, LOC285484, WFS1, JAKMIP1, LOC650293, HMX1, PTPRT, COMMD8, GABRA4, COX7B2, GPR78, TRMT44, ACOX3, SNORD115-47, SNORD115-42, SNORD115-45,
SNORD115-44, SNORD115-48, SNORD115-41, SNORD115-40, LINC01587, EVC2, EVC, MRFAP1L1, BLOC1S4, S100P, TAPT1-AS1, ZBED11, TAPT1, FGFBP2, FGFBP1, FBXL5, ABLIM2, CYTL1, MSX1, MAN2B2, MRFAP1, NSG1, LYAR, TMEM128, ZBTB49,
LOC93622, STX18, STX18-AS1, TJP2, C1QTNF7, CPZ, BST1, CD38, SNORD115-1, SNORD115-20, SNORD115-23, SNORD115-22, SNORD115-25, SNORD115-24, SNORD115-26, SNORD115-28, SNORD115-37, SNORD115-33, SNORD115-30, PWAR4, SNORD115-34, SNORD115-35, SNORD115-38, SNORD115-39, SNORD115-14,
SNORD115-16, SNORD115-17, SNORD115-27, SNORD115-18, SNORD115-19, SNORD115-13, MIR4274, LGI2, SEPSECS, SEPSECS-DT, CCDC149, SMIM20, CRMP1, QDPR, CLRN2, PPP2R2C, DHX15, ATP10D, LINC01085, MIR4275, USP17L30, USP17L21, USP17L28, USP17L22, USP17L20,
USP17L5, USP17L29, USP17L26, USP17L27, USP17L24, USP17L25, USP17L19, USP17L17, USP17L15, USP17L13, USP17L12, USP17L11, USP17L10, USP17L18, USP17L9P, USP17L6P, TBC1D19, STIM2, LAP3, MIR573, ZNF518B, PI4K2B, PPARGC1A, FAM90A1, FAM86FP,
LOC100505912, LOC100133461, OTOP1, ADRA2C, CC2D2A, CFAP99, RNF4, FAM234A, ARHGDIG, PWAR1, SNORD115-2, SNHG14, RGS11, SNORD115-21, SNORD115-31, SNORD115-15, SNORD115-32, SLIT2-IT1, SOD3, PHOX2B, CCKAR, RBPJ, C1QTNF8, SEL1L3, TPSB2,
TPSAB1, TSR3, BAIAP3, GNPTG, UBE2I, TPSD1, KIAA0232, TPSG1, CACNA1H, SSTR5-AS1, SSTR5, HSP90AB2P, CPEB2, CPEB2-DT, MPG, LMF1, SOX8, CLNK, ANAPC4, ADGRA3, CNGA1, NIPAL1, KCNIP4-IT1, TXK, LRPAP1,
GBA3, MAML3, PDS5A, HGFAC, MIR572, HS3ST1, SLC75A1, SNORD116-8, NOP14-AS1, NOP14, SNORD116-5, SNORD116-7, SNORD116-2, ADD1, SNORD116-6, SNORD116-25, SNORD116-27, SNORD116-21, SNORD116-10, SNORD116-12, SNORD116-24, SNORD116-26, SNORD116-22, SNORD116-23, SNORD116-28,
SNORD116-4, SNORD116-1, SNORD116-20, SNORD116-29, SNORD116-19, SNORD116-18, SNORD116-11, SNORD116-13, SNORD116-15, SNORD116-14, SNORD116-17, SNORD116-16, SNORD64, SNORD107, SNORD108, PWARSN, PWAR5, SNORD116-9, SNORD116-3, HTT-AS, GRK4, DTHD1, PACRGL, CRAMP1, MXD4,
HAUS3, MIR4800, ZFYVE28, UNKL, LINC00955, ZCCHC4, PDIA2, C11ORF48, CSKMT, UQCC3, UBXN1, SNORA57, FAM86EP, LINC01097, LINC01096, NKX3-2, MIR5091, SLC10A4, SLC34A2, NHLRC4, ZAR1, MIR5587, LINC00235, PIGQ, CBLIF,
MIR3176, NME4, PGAP6, DECR2, LOC100134368, CAPN15, PRR35, AXIN1, OR4D11, OR4D9, LOC401127, LDB2, OR4D10, SMIM14, UGDH, UGDH-AS1, GABRB1, PROM1, TMED11P, ARAP2, RNF212, CTBP1-DT, TNIP2, NFXL1, CORIN,
LOC100130872, CTBP1, SLAIN2, PTTG2, LIAS, RPL9, SHISA3, CCKBR, CCDC78, CIAO3, METRN, HAGHL, ANTKMT, SNURF, TMEM175, PRR25, GNG13, GAK, GABRG1, MIR662, CHTF18, OR5A2, OR5AN1, SLC22A6, MIR3177,
JPT2, RPUSD1, TMEM204, OR5A1, UQCC4, MS4A8, OR4D6, LRRN4CL, TAS2R43, LUC7L, INTS5, GANAB, SORCS2, B3GAT3, EEF1G, ROM1, TUT1, MTA2, EML3, TMEM156, GNG3, MIR574, KLHL5, FAM114A1, LIMCH1,
IDUA, RAB28, PDGFRA, DGKQ, PGCKA1, MSANTD1, MS4A2, OOSP2, MS4A3, MRPL16, TCN1, POLR3K, OR10V2P, DOK7, HTT, SLC2A9, MRPL28, RAB11FIP3, ACOXL, MS4A10, MS4A15, RAB40C, MIR218-1, ERCC3, CYP27C1,
MAP3K2, PROC, MIR4783, IWS1, HS6ST1, SPON2, SCGB1D1, SCGB2A1, LOC344967, UVSSA, SH3BP2, PIGG, ZNF721, PGM2, RELL1, WDR19, FAM193A, TBC1D1, KLB, RFC1, BEND4, STX3, INCENP, ZNF141, GRXCR1,
ECRG4, UXS1, GABRA2, OR10V1, CRIPAK, DCAF4L1, SLC30A9, TMEM33, FBXL16, SNHG1, CHRM1, SNORD30, SNORD31, SLC3A2, SNORD22, SNORD25, SNORD27, SNORD26, SNORD29, SNORD28, MPEG1, DTX4, TMEM138, CYB561A3, TKFC,
DDB1, BSCL2, FAM111A, TMEM216, BCL2L11, FAM111B, CPSF7, PRSS27, MSLN, SLC22A8, OR2C1, MTRNR2L4, ZNF174, ZSCAN32, NAA60, ZNF597, C16orf90, MIR3162, IFT140, RGPD3, CCDC154, CLCN7, ATP5ME, MS4A6E, MS4A7,
MS4A14, LINC00301, MS4A5, MS4A12, ST6GAL2, MS4A13, BOD1L1, MS4A1, DEFB131A, SNORD60, MIR3180-5, RAB26, MIR4516, STX5, UBE2K, KLF3-AS1, KLF3, TLR1, TLR6, TLR10, SOWAHC, FGFRL1, SLC26A1, SLC22A24, MS4A6A,
UCHL1, TSHZ2, OCIAD1, GYPC, OR6Q1, SLC15A3, CD5, TMEM109, VPS37C, CD6, PRPF19, TMEM132A, ZP1, CCDC86, PTGDR2, ZC3H8, ZC3H6, RGPD8, FBLN7, UGGT1, MIR1225, MERTK, TMEM87B, SNORD115-3, SNORD115-4,
SNORD115-6, ANAPC1, PGA3, SNORD115-7, SNORD115-8, PKD1, ZNF876P, SCGB1D2, LIMS2, GPR17, MYO7B, SFT2D3, MIR4802, SCGB1D4, NLRC3, OR5M10, MIR4801, DPP10-AS1, ATP8A1, NWD2, WFIKKN1, METTL26, MCRIP2, SNRNP25, WDR90,
SEPTIN10, RHBDL1, RHOT2, JMJD8, WDR24, STUB1, PCGF3, OCIAD2, PTX4, MAEA, GLYATL1, NTN3, TEDC2, TBC1D24, MIR3178, ATP6V0C, AMDHD2, CEMP1, MEFV, ABCA17P, CCNF, SULT1C3, OR1F2P, ZNF200, OR1F1,
IGFALS, SPSB3, NUBP2, HAGH, IFT38, OSBP, TIGD7, ZNF263, ZNF75A, LINC00921, MYL5, SLC49A3, PATL1, EME2, MRPS34, NME3, TELO2, MAPK8IP3, LOC100190986, NPIPB3, MS4A4A, PLGLA, OR9Q2, PDE6B, OR5M11,
CHRNA9, NXF1, RHOH, SMG1P3, SLC7A5P2, WDR74, MLST8, N4BP2, TRAF7, CASKIN1, ASPNAT, OR9I1, SNORD115-43, SNORD115-29, SNORD115-36, SNORD115-11, SNORD115-10, NCK2, LIMS1, SNORA64, SNHG9, SNORA10, SNORA78, RPS2, MSRB1,
RPL3L, NDUFB10, ZNF598, GFER, NHERF2, NPW, SYNGR3, NTHL1, TBL3, NOXO1, RNF151, HS3ST6, FAHD1, LINC00254, BTBD18, SELENOH, MEIOB, NSUN7, SLC20A1, FLJ42351, BRICD5, DNASE1L2, E4F1, ECI1, PGP,
SLC5A7, SAP130, POLR2D, AMMECR1L, LETM1, CHCHD5, POLR1B, TTL, NPRL3, OR9Q1, ZNF732, SNRPN, PGA4, DMBT1, WDR33, SNORD115-5, SNORD115-9, SNORD115-12, LOC285000, RHBDF1, SLX4, P2RX3, DNASE1, SLC43A1, RTN4RL2,
TMEM129, SLBP, FAM53A, PRG2, OR5B17, GUF1, GNPDA2, RBM47, IL1A, IL1B, IL36RN, IL36A, IL36B, IL38, IL37, IL36G, YIPF7, APLNR, OR10W1, OR1S1, OR1S2, OR10Q1, OR5B3, OR5B2, OR5B12,
ZSCAN10, ZNF213, ZNF205-AS1, ZNF205, SRRM2, ELOB, SRRM2-AS1, PRSS21, PCDH7, OR5B21, PRSS33, PRSS41, FLYWCH2, ZG16B, PRSS30P, KREMEN2, FLYWCH1, SULT1C2, SULT1C4, SDHAF2, SULT1C5P, SYT7, LRRC10B, MIR4488, SAXO4,
TIMM10, RPLP0P2, PRSS22, POLN, POU3F3, GLYATL2, OR5M1, DDX18, OR5M8, GLYAT, CNTF, MIR3138, TMEM179B, TMEM223, TAF6L, AHNAK, ZFP91, ZFP91-CNTF, RGS12, NICOL1, NELFA, MIR943, SCARNA22, POLR2G, HNRNPUL2,
CCDC138, RANBP2, EDAR, LOC100499194, VWCE, TSLIG2, SSRP1, CNOT12, CWH43, SCGB1A1, MIR4717, MIR3677, MIR940, RNPS1, ABCA3, TSC2, UBE2L6, SMTNL1, MRPS9, PRG3, MED19, TMX2, ZDHHC5, SLC43A3, INSIG2,
CKAP2L, LRRC55, ZKSCAN2, LPXN, TNFRSF12A, HCFC1R1, CLDN9, CLDN6, HNRNPUL2-BSCL2, MMP25, LOC100128770, BICDL2, THOC6, PAQR4, PKMYT1, GREP1, IL32, FAM138B, SNORD109A, SNORD109B, CLP1, SERPING1, APBB2, CTNND1, OR5AP2,
OR5AR1, OR9G1, OR9G9, CCDC93, SLC22A25, WDR1, LOC100129917, FRYL, SH3RF3-AS1, MIR4265, PGA5, ZNF267, LINC01191, TTC9C, ARMC5, ZNF843, COX6A2, ITGAD, TGFB1I1, SLC5A2, STK32B, OR5M9, OR5M3, HBM, HBA1,
HBA2, HBQ1, SCGB2A2, SH3RF3, NSD2, OR9G4, MIR4267, PANTR1, ABCA11P, TRAP1, CREBBP, GPR45, TGFBRAP1, EVA1A, DNAAF10, PNO1, DAGLA, MIR4266, MYRF-AS1, LOC554206, AQP8, LCMT1-AS2, LCMT1, LYRM1, MYRF,
MIR130A, YPEL4, DRD5, OR8U3, GCC2, LINC01114, LINC01102, LOC100287010, SLC22A10, RAB3IL1, ZP2, LDAF1, AHSP, YBX3P1, RUSF1, ITGAX, ITGAM, MIR4782, ACTR3, SLC35F5, OR8J1, ANKS4B, ABCA15P, CRYM, FHL2,
OR8K1, FOXD4L1, BCKDK, PYDC1, PRSS8, PYCARD, FUS, PRSS36, KAT8, TRIM72, FGFR3, TMX2-CTNND1, SLC22A9, KRABD5, TFCP2L1, CLUHP3, OR8U1, PRH1-PRR4, OR5AK2, FADS2, MIR1908, TACC3, FTH1, BEST1, SMIM22,
ROGDI, THUMPD1, LOC654342, C1D, BMP10, MARCO, ARHGAP25, DBI, C2orf76, C1QL2, CNRIP1, PLEK, PROKR1, PPP3R1, ADCY9, TMEM258, FEN1, MIR611, FADS1, ARHGAP17, TMEM185B, EPB41L5, LINC01101, INHBB, RALB,
CHP2, ERN2, PLK1, UBFD1, NDUFAB1, DCTN5, PALB2, DNAH3, EN1, XYLT1, GLYR1, UBN1, WASH2P, DDX11L2, STEAP3, CMTR2, FADS3, RABL2A, OR8H1, OR8K3, CORO7-PAM16, CORO7, PAM16, VASN, OR5AK4P,
PRSS53, ZNF646, VKORC1, ZNF668, FBXO48, IGSF6, METTL9, CHST4, ZNF19, RNU4ATAC, CLASP1, SNORA36C, NFU1, LOC100133920, GFPT1, TAT, RBBP6, GKN2, MIR3126, DNAAF8, SEPTIN12, ZNF500, LGALS12, PLAAT4, OR5T1,
TMEM37, SCTR, CPLX1, PLAAT2, TNRC6A, SLC5A11, EARS2, GGA2, DCUN1D3, USP31, CALB2, GCFC2, HS3ST2, LOC100862671, PLAAT5, KCTD8, OR5T3, PMFBP1, UBALD1, C16orf96, CHST10, CACNG3, NMS, GNAO1-AS1, LOC283856,
PSD4, DNAJA3, SCNN1B, IRX3, RPL31, CDR2, PDCL3, GLIS2, MARVELD3, ZNF821, MIR4449, SNORA26, DANCR, IST1, ATXN1L, ERVMER34-1, LOC81691, DHODH, PKD1L3, ZNF23, SNORD71, SNORA70D, PHLPP2, RRN3P2, ETAA1,
ANTXR1, MEIS1-AS3, AP1G1, MIR4778, TRMT112, CCDC88B, PRDX5, GKN1, GPAT2, NFATC2IP, MIR4517, UQCRC2, PDZD9, PLAAT3, NUDT16L1, STX4, MGRN1, ACSM3, ERI2, COG7, GTF3C1, SCNN1G, GP2, UMOD, SGCB,
SLC7A5P1, HP, HPR, LINC01618, RASL11B, LRRC66, MOSMO, VWA3A, EEF2K, CDIP1, NMRAL1, HMOX2, SPN, QPRT, ZNF595, SNORD89, CNOT11, RNF149, MIR5696, ASRGL1, GLI2, GRIN2A, LONRF2, NAGPA-AS1, IL21R-AS1,
MIR1237, RPS6KA4, DHX38, IL4R, CPNE2, CETP, NLRC5, MIR3935, PDILT, PTPN4, STARD7-AS1, EMP2, EHD3, TXNL4B, RAB11FIP5, XDH, STAMBP, C2orf78, DUSP11, ACTG2, TPRKB, CAPN13, ZNG1B, HAPSTR1, EGR4,
LOC100507501, TFAP4, MALL, SNX29P1, NPHP1, SRL, SNAR-H, LOC652276, CTF1, FBXL19-AS1, BCL7C, MIR762, MIR4519, DGUOK, TGFA, ANKRD53, OR7E91P, TEX261, CD207, CLEC4F, FIGLA, ATP6V1B1, APOOP5, CFAP221, TMEM177,
MIR193B, MIR365A, HERPUD1, NAGPA, SPMIP9, EIF2AK3, MTHFD2, TET3, MOB1A, BOLA3-DT, BOLA3, SNRNP27, NIFK-AS1, TSN, NIFK, ASTL, DUSP2, ADRA2B, AAK1, LOC644838, GPR137, KCNK4, CATSPERZ, ESRRA, TUFM,
MIR4721, CD19, RABEP2, HK2, SEMA4F, SPNS1, LAT, FAHD2CP, ANKS3, MAL, SYCE1L, MRPS5, TEKT4, LOC442028, HSD3B7, STX1B, ORAI3, SETD1A, SLC12A3, FBXL19, PAX8-AS1, MIR138-2, ZFTA, SPATA18, LOC730183,
DCUN1D4, EMX1, KIFC3, IL1RN, ZNF629, PHKG2, RNF40, CFAP119, FLJ42627, CORO1A, LOC613037, C16orf54, ZG16, CREG2, RFX8, OR8U8, TMEM186, FLJ21408, HS3ST4, ALG1, IL21R, EEF2KMT, C16orf89, TRPT1, KIF22,
MAZ, PRRT2, MT1F, MT1B, PDPK1, MT1X, MT1H, MT1G, MT1IP, IRX5, CRNDE, CIAO1, TMEM127, STARD7, ACSM1, TEKT5, SALL1, AKTIP, DYSF, ZNF638, COQ9, POLR2C, DOK4, USP46, MIR4718,
POLE4, SNTB2, FOXI3, IRX6, RPIA, ANKRD36BP2, WBP1, MOGS, TTC31, LBX2, PCGF1, TLX2, CCDC142, MRPL53, LBX2-AS1, DQX1, CCT7, FBXO41, CES5A, INO80B-WBP1, C2orf81, WDR54, INO80B, RTKN, SPR,
ARL6IP1, RPS15A, RPGRIP1L, CCL17, CIAPIN1, CCL22, CX3CL1, CCDC102A, PMM2, CARHSP1, VAX2, MTLN, LOC100507334, MYADML, DOK1, M1AP, NUP93, TAOK2, TRMT61B, PARN, TMEM219, MXD1, ASPRV1, ADD2, TLCD3B,
FIMP1, ALDOA, DOC2A, HIRIP3, INO80E, CYLD, NOD2, SPMIP8, BAD, PLCB3, PPP1R14B, ATXN2L, IL1R1, SMYD5, NOTO, PRADC1, MIR5000, FERMT3, MIR4436A, ZNF514, ZNF2, MIR3127, SEC14L5, FAHD2A, FAM95A,
C2orf92, ANKRD20A8P, MRTFB, CNEP1R1, GPR139, HEATR3, CASC16, SNX20, SPINDOC, CBLN1, FBRS, C16orf78, RTN3, KATNB1, LINC00273, SNORA30, SRCAP, LPCAT2, CAPNS2, MMP2, CYP26B1, FCSK, PROM2, GLG1, KCNIP3,
ANKRD39, ANKRD23, CNNM3, SEMA4C, TMEM114, METTL22, GDE1, CAPN14, CNNM4, LOC643802, GALNT14, MT3, MT4, AMFR, NUDT21, OGFOD1, BBS2, MT2A, MT1L, MT1M, MT1E, MT1A, MT1DP, MT1JP, KDM8,
ABAT, NSMCE1, FKBP2, SHISA9, TMC7, COQ7, USB1, ZNF319, MMP15, ADGRG5, SMG1, GABARAPL2, NUDT22, VEGFB, DNAJC4, FLRT1, CDIPTOSP, CDIPT, PAGR1, MVP, SEZ6L2, ASPHD1, UTP4, CFAP20, CFAP263,
SNRNP200, ADAT1, NUBP1, TVP23A, VPS4A, TMED6, NIP7, COG8, PDF, CLEC19A, ATF7IP2, SHCBP1, AUP1, LOXL3, HTRA2, PSME3IP1, TMEM170A, MIR140, TBC1D8, SLC22A12, SLC22A11, SFXN5, LINC00919, LINC02911, SLC4A5,
DCTN1, DCTN1-AS1, CHST6, MTSS2, TMC5, ERCC4, PCYOX1, SNRPG, TIMCC, TSLIG3A, TIA1, KCTD13, NTAN1, YPEL3, TBX6, PPP4C, STIP1, MIR4719, GDPD3, MAPK3, GSG1L, PPL, SMG1P5, RRN3P1, ACTR1B,
COX5B, KNOP1, OTOA, ATL3, CTRB2, LMAN2L, LOC400548, CIBAR2, FER1L5, LINC00311, LOC727710, ACSM5, MIR5093, ACSM2A, TOX3, LOC100505716, FOSL2, SLC6A2, NKD1, TMEM182, SLC67A2, CES1P2, PAX8, GGT8P, NETO2,
ALMS1, MRPL19, ARL2BP, FAM178B, DDX19A, FTO, ST3GAL2, NPAS2, CCP110, ACSM2B, CNGB1, BFAR, THNSL2, RSPRY1, ITPRIPL2, ZAP70, PLA2G10, TERF2, KDM3A, TERF2IP, PRKCB, GNAO1, KARS1, DRC7, FBXL9P,
TMEM208, MARK2, RCOR2, ZFHX3, MPHOSPH10, PAIP2B, PRSS54, TNFRSF17, ITPRIPL1, DEXI, CIITA, SYT17, RSL1D1, NCAPH, GSPT1, CSNK2A2, GMCL1, NAT8, DPY30, VAC14-AS1, IL34, SETD6, ZBTB3, NDRG4, GINS3,
NLRC4, YIPF4, SLC30A6, SNORA50A, SNORA46, MIR4263, ANKRD26P1, BABAM2-AS1, SRD5A2, CD2BP2

Low copy number (268):
BCL2L2, THTPA, G2E3, HEATR5A, EDDM3A, OR5AU1, PNP, ARHGAP5-AS1, C14orf93, RAB2B, RPPH1, CCNE1, SCFD1, SALL2, OR4K15, MRPL52, LINC00641, HECTD1, APEX1, RNASE10, ACIN1, RNASE12, SLC39A2, HAUS4, SUPT16H,
TTC1, TTC5, SNORD126, RNASE2, RNASE1, NGDN, OR11G2, PABPN1, MIR624, MIR208B, OR10G3, MIR208A, PPP1R3E, HOMEZ, JPH4, RNASE7, CMTM5, EFS, RNASE3, DTD2, RNASE8, PIP4P1, PSMB11, COCH, RNASE6,
EDDM3B, SLC7A7, MMP14, METTL3, SNORD8, OR4N5, SNORD9, RPGRIP1, SLC22A17, TPPP2, RBM23, BAX, DHRS2, AP1G2, KLHL33, IL25, TOX4, TMEM253, DAD1, OR6S1, STRN3, OSGEP, CCND3, CDH24, TEP1,
NDRG2, MYH6, MAP3K20, OXA1L, AJUBA, LOC100506071, PRMT5, CEBPE, OR11H6, OR4K17, OR4K14, ZNF219, ZFHX2, CCNB1IP1, ARHGEF40, MYH7, PSMB5, OR11H4, BCL2L2-PABPN1, GPR33, MIR4707, OR4K13, RNASE11, C14orf119, NAA15,
ZFP14, LINC00460, EFNB2, NUTM2G, METTL17, DHRS4L1, DAAM1, ARGLU1-DT, DHRS4-AS1, DHRS4, PCK2, AP4S1, SLC7A8, CPNE6, RNASE2CP, REM2, PSME2, NRL, EMC9, PSME1, RNASE9, DCAF11, FITM1, UPF1, HNRNPC,
CTSG, GZMB, GZMH, CMA1, CBLN3, REC8, RNF31, IRF9, GMPR2, CIDEB, RIPK3, TINF2, IPO4, ADCY4, LTB4R, LTB4R2, NFATC4, NEDD8-MDP1, CHMP4A, NEDD8, TSSK4, MDP1, TM9SF1, MIR4307, RAPGEF4,
FOXG1, MIR5586, LINC01551, LINC00645, NYNRIN, SRP19, ARGLU1, SULF2, LOC392196, ZNF705D, LILRA3, LINC00443, LINC00343, TOX2, CASC15, ABHD4, RNASE4, RASGRF2, ANG, CARMIL3, SETMAR, KHNYN, TGM1, DHRS1, RABGGTA,
NOP9, SDR39U1, PALMD, LOC285847, FKBP5, REEP5, PRKD1, OR4L1, USP17L7, USP17L2, FAM66D, LOC100133267, DEFB130A, TTTY18, TTTY19, POTEH, ARHGAP5, LRP10, PARP2, OR10G2, SUMF1, CHD8, OR4E2, KIAA1217, NEDD1,
SIGLEC14, RNASE13, NUBPL, MYO18B, MACROD2, ZNF257, NOVA1, LOC100287704, ZNF733P, NXPH1, RMST, TAF4, AKAP6, MAGI1, TSPY8, TTTY20, TSPY1, MCTP1, WWOX, FAM197Y2, FAM197Y5, APBA1, STXBP6, ARNT, PREP,
AFF2, RBMY3AP, PSG9, PXDNL, LRRN3, TSPY4, TSPY3, GATB, PRMT2, FAM74A4, NALCN-AS1, OR2L13, LMTK1, DAOA, DAOA-AS1, CES1P1, ITPR1, TTTY5, RBMY2FP, AKNAD1, OSBPL3, FARS2, LINC00971, ACOT11, ATP8A2,
PSG4, TNP1, LOC284344, TMEM132C, TENM2, SGSM3, DDT, SLC25A37, CLDN10-AS1, SLC25A33, SCN3B, CLDN10, DDTL, LCE3B, HCG4B, DHRS4L2, GSTT2B, CSRNP3
